# PMC2594010__F2

Organism: Homo sapiens
Source: Harmonizome dataset PFOCR Pathway Figure Associations 2024
Set type: pathway
Association: protein-pathway associations extracted from figures in published literature
Measurement: association by literature curation

Regulation of metastasis in colorectal adenocarcinoma: A collision between development and tumor biology (Pathway Figure Optical Character Recognition, )

Genes (7):
APC, CCND1, CDH1, CTNNB1, GSK3B, MYC, WNT1

Study: PMC2594010
Link: https://pfocr.wikipathways.org/figures/PMC2594010__F2.html
